Organism: Caenorhabditis elegans
Source: WormEnrichr library GO Biological Process AutoRIF Predicted zscore
Set type: genes predicted for the term from their co-expression with genes already linked to it

Genes (200):
sipa-1, ncx-4, jph-1, nep-21, H01G02.3, dop-5, tpa-1, C26D10.6, rhgf-1, ssr-2, ZK287.1, unc-2, unc-1, nssp-70, T28D6.4, dgk-1, rpy-1, frpr-9, VM106R.1, max-1, nhr-1, unc-64, marc-5, abts-3, ctbp-1,
dmsr-8, cha-1, egl-19, ptp-1, unc-18, arcp-1, sul-2, dgk-5, clip-1, cdka-1, cab-1, jnk-1, glc-3, che-2, gbb-1, unc-53, npr-3, zag-1, zfh-2, lge-1, olrn-1, inx-1, bam-2, mgl-3, dep-1,
H10E21.5, T13H5.1, kcnl-1, aex-3, tba-5, ida-1, nrsn-1, unc-36, ceh-24, kin-1, acy-1, sol-1, lim-9, fmil-1, tag-180, mapk-15, H11E01.3, unc-43, F28E10.1, pll-1, glb-24, ZK265.7, K05F1.6, cest-19, unc-104,
C29H12.6, bug-1, glr-1, gogo-1, C03H5.6, jip-1, lev-10, B0198.3, unc-41, unc-79, sad-1, acy-2, gbb-2, cmk-1, gpcp-1, npr-2, ZC581.9, prhg-1, nep-11, flp-1, exp-2, ldb-1, pitp-1, qui-1, unc-10,
snt-4, F19C6.3, rig-3, pde-4, twk-2, unc-58, lin-14, ubc-17, cah-2, slo-1, F07A5.4, mpz-1, unc-13, egl-2, F54G2.1, tom-1, Y64G10A.7, trp-2, lgc-56, frm-3, rimb-1, nlr-1, mfsd-6, ptp-3, shw-1,
daf-5, madd-4, gpa-7, sto-2, ilcr-1, che-12, W03G11.4, gar-2, W05H12.1, rgs-6, cpna-5, cka-2, F10E7.9, unc-73, ptl-1, cutl-26, ccb-1, Y54G2A.26, T12A7.2, glb-25, plx-2, mig-39, syd-1, atgp-1, rbf-1,
lgc-39, syg-1, nrx-1, tyra-3, pghm-1, unc-70, madd-2, cal-4, Y73F8A.5, dop-1, unc-7, lad-2, amt-3, unc-80, unc-14, nep-26, F54E4.3, tax-6, DH11.5, unc-77, frm-8, srsy-2, pde-1, nca-2, kvs-3,
rab-3, dgk-3, pag-3, K09F5.6, unc-44, plc-1, cfi-1, Y9C2UA.1, che-3, seb-3, dyn-1, tbc-16, hif-1, unc-103, daf-19, twk-17, unc-9, F32B5.7, clh-2, trk-1, ckr-2, exc-7, T28D6.5, F21D12.3, Y43F8C.3

Set: interneuron migration (GO:1904936)
